Organism: Homo sapiens
Source: Harmonizome dataset COMPARTMENTS Text-mining Protein Localization Evidence Scores
Set type: cellular component
Association: protein-cellular component associations from automated text-mining of biomedical literature
Measurement: association by text-mining

Genes (44):
- AIMP2 (aminoacyl tRNA synthetase complex interacting multifunctional protein 2)
- TARS3 (threonyl-tRNA synthetase 3)
- GLUD1 (glutamate dehydrogenase 1)
- STYK1 (STY kinase 1)
- DUS2 (dihydrouridine synthase 2)
- MYSM1 (Myb like, SWIRM and MPN domains 1)
- FAS (Fas cell surface death receptor)
- AIMP1 (aminoacyl tRNA synthetase complex interacting multifunctional protein 1)
- EPRS1 (glutamyl-prolyl-tRNA synthetase 1)
- DARS1 (aspartyl-tRNA synthetase 1)
- RBM15 (RNA binding motif protein 15)
- MGAT3 (beta-1,4-mannosyl-glycoprotein 4-beta-N-acetylglucosaminyltransferase)
- GRIA1 (glutamate ionotropic receptor AMPA type subunit 1)
- CASP2 (caspase 2)
- XRCC2 (X-ray repair cross complementing 2)
- MNT (MAX network transcriptional repressor)
- PDCL (phosducin like)
- UBR5 (ubiquitin protein ligase E3 component n-recognin 5)
- CSF3 (colony stimulating factor 3)
- TNFRSF11A (TNF receptor superfamily member 11a)
- PCDHGA10 (protocadherin gamma subfamily A, 10)
- SERPINF2 (serpin family F member 2)
- PLAT (plasminogen activator, tissue type)
- KARS1 (lysyl-tRNA synthetase 1)
- PYCR1 (pyrroline-5-carboxylate reductase 1)
- LARS1 (leucyl-tRNA synthetase 1)
- IARS1 (isoleucyl-tRNA synthetase 1)
- MYCN (MYCN proto-oncogene, bHLH transcription factor)
- CASP8 (caspase 8)
- FASLG (Fas ligand)
- IFNG (interferon gamma)
- MGAT5 (alpha-1,6-mannosylglycoprotein 6-beta-N-acetylglucosaminyltransferase)
- CUL1 (cullin 1)
- SOCS3 (suppressor of cytokine signaling 3)
- ABCC3 (ATP binding cassette subfamily C member 3)
- HLA-DRB1 (major histocompatibility complex, class II, DR beta 1)
- MARS1 (methionyl-tRNA synthetase 1)
- RAD52 (RAD52 DNA repair protein)
- CAT (catalase)
- POLI (DNA polymerase iota)
- PTPRC (protein tyrosine phosphatase receptor type C)
- F2 (coagulation factor II, thrombin)
- RARS1 (arginyl-tRNA synthetase 1)
- CASP9 (caspase 9)

Set: xrcc2-rad51d complex
A heterodimeric DNA recombinase mediator complex that contains the Rad51 paralogs RAD51D and XRCC2, or orthologs thereof; conserved from fission yeast to human but absent from budding yeast. (Gene Ontology, GO_0033064)
